# positive regulation of cytosolic calcium ion concentration

Organism: Gallus gallus
Source: Gene Ontology annotations
Aspect: biological process
Evidence codes: IBA biological aspect of ancestor; IEA electronic annotation; IMP mutant phenotype; ISS sequence or structural similarity

Any process that increases the concentration of calcium ions in the cytosol.

Genes annotated directly (5):
- ADCYAP1 (adenylate cyclase activating polypeptide 1): involved in, ISS
- AGTR1 (angiotensin II receptor type 1): involved in, IBA; IEA
- FFAR4 (free fatty acid receptor 4): involved in, IBA; IEA
- IKZF1 (IKAROS family zinc finger 1): involved in, IMP PMID:20602434
- SELENOT (selenoprotein T): involved in, ISS

Genes annotated directly: involved in, IEA (13):
NPY, TAC1, CCKBR, CACNA1C, CD36, GALR1, SWAP70, C1QTNF1, TRPV4, PLCZ1, KNG1, ADCY5, GPER1

Genes annotated directly: involved in, IBA (26):
- A0A8V0XCU2
- A0A8V0Z6Z5
- A0A8V0ZI85
- ACKR4 (atypical chemokine receptor 4)
- ADRA1B (adrenoceptor alpha 1B)
- ADRA1D (adrenoceptor alpha 1D)
- AVPR1B (arginine vasopressin receptor 1B)
- AVPR2C (arginine vasopressin receptor 2C)
- C3AR1 (complement C3a receptor 1)
- CALCR (calcitonin receptor)
- CCR2 (C-C motif chemokine receptor 2)
- CCR4 (C-C motif chemokine receptor 4)
- CCR5 (C-C motif chemokine receptor 5)
- CCR8L (C-C chemokine receptor 8 like)
- CCR9 (C-C motif chemokine receptor 9)
- CMKLR1 (chemerin chemokine-like receptor 1)
- CXCR4 (C-X-C motif chemokine receptor 4)
- CXCR5 (C-X-C motif chemokine receptor 5)
- CXCRL (C-X-C motif chemokine receptor-like)
- LOC107051813 (prostaglandin D2 receptor-like)
- LOC415616 (ras GTPase-activating-like protein IQGAP1-like)
- LOC427665
- OXTR (oxytocin receptor)
- PTGER2 (prostaglandin E receptor 2)
- TBXA2R (thromboxane A2 receptor)
- XCR1 (X-C motif chemokine receptor 1)

Further genes annotated to more specific terms (6):
RYR2 TRPC3 CAV1 P2RX7 P2RX4 CACNA1G

Identifier: GO:0007204
Synonyms: cytosolic calcium ion concentration elevation; elevation of calcium ion concentration in cytosol; elevation of cytosolic calcium ion concentration
Parent terms: is a regulation of biological quality
Child terms with annotated genes: positive regulation of calcium ion transport into cytosol (4); calcium ion transport into cytosol (3); positive regulation of cytosolic calcium ion concentration involved in egg activation (1)
